abnormal retinal inner plexiform layer morphology
Mus musculus (genes given as human orthologs), Harmonizome dataset MPO Gene-Phenotype Associations

any structural anomaly of the retinal cell layer where bipolar and amacrine cell axons synapse with ganglion cell dendrites (Mammalian Phenotype Ontology, MP_0003734)

Link: http://www.informatics.jax.org/searches/Phat.cgi?id=MP:0003734
Set type: phenotype
Association: gene-phenotype associations from phenotyping studies of knockout mice
Measurement: association by various assays depending on phenotype

Genes (23):
- AGTPBP1 (ATP/GTP binding carboxypeptidase 1)
- AIFM1 (apoptosis inducing factor mitochondria associated 1)
- ATOH7 (atonal bHLH transcription factor 7)
- ATXN7 (ataxin 7)
- CACNA1F (calcium voltage-gated channel subunit alpha1 F)
- CACNA2D4 (calcium voltage-gated channel auxiliary subunit alpha2delta 4)
- DSCAM (DS cell adhesion molecule)
- DSCAML1 (DS cell adhesion molecule like 1)
- GDF11 (growth differentiation factor 11)
- GPHN (gephyrin)
- HR (HR lysine demethylase and nuclear receptor corepressor)
- IRX6 (iroquois homeobox 6)
- LRP5 (LDL receptor related protein 5)
- MCOLN1 (mucolipin TRP cation channel 1)
- NR2E1 (nuclear receptor subfamily 2 group E member 1)
- OPA1 (OPA1 mitochondrial dynamin like GTPase)
- OPA3 (outer mitochondrial membrane lipid metabolism regulator OPA3)
- PLXNA2 (plexin A2)
- PTF1A (pancreas associated transcription factor 1a)
- RORB (RAR related orphan receptor B)
- RPL24 (ribosomal protein L24)
- SEMA4A (semaphorin 4A)
- SEMA6A (semaphorin 6A)
